PMC8210851-Data Sheet 3.xlsx-S4-Table S4 The 1 169 Up-Regulated Genes In The Lungs Of Silicosis Patients
Homo sapiens, Enrichr library Rummagene signatures

Study: PMC8210851
Set type: gene sets mined from supplementary tables of open-access papers
Resource: https://rummagene.com/

Labelled up (1211):
ABCB1, ABL2, ACAN, ACOT1, ACOT2, ACP2, ACP5, ACVR1, ADAM12, ADAM23, ADAM9, ADAMDEC1, ADAMTS1, ADAMTS12, ADAMTS16, ADAMTS2, ADAMTS5, ADCYAP1, ADGRG5, ADGRL4, ADM, ADORA3, ADPRM, AEBP1, AFAP1,
AFF1, AIF1L, AK4, AK4P3, AKR1B1, ALDH1L2, ALDH4A1, ALKBH7, ALPK2, AMFR, ANAPC10, ANGPTL2, ANK2, ANKH, ANKRD28, ANO1, ANO3, ANTXR2, ANXA1, AOAH, AP1S2, APBA2, APH1B, APLP1, APOBEC3B,
APOBEC3D, APOBEC3F, APOBEC3G, APOBEC3H, APOC1, APOE, AQP9, ARHGAP25, ARHGDIG, ARID5B, ARL14, ARL14EP, ARL15, ARL6IP1, ARL6IP5, ART4, ASAP1, ASCC3, ASIC2, ASIP, ASPN, ASRGL1, ATF3, ATG7, ATL3,
ATOX1, ATP10D, ATP11C, ATP13A3, ATP1A3, ATP2B2, ATP2B4, ATP6AP2, ATP6V0D2, ATP6V0E1, ATP6V1A, ATP6V1B2, ATP6V1C1, ATP6V1G1, ATP8B4, ATRN, B2M, B4GALT1, BATF, BCAT1, BCL2, BEAN1, BGN, BHLHE22, BICD1,
BLK, BLVRB, BMX, BNC2, BOC, BST1, BST2, BTBD19, BTLA, C1QTNF1, C1QTNF3, C1R, C1S, C3, C3AR1, C4A, C4B, C4B_2, C5AR2, C7, CACNA2D1, CADM3, CALHM5, CALHM6, CALM3,
CALU, CAMK4, CAMP, CAPG, CBLB, CBLN4, CCDC167, CCDC71L, CCDC80, CCL11, CCL13, CCL18, CCL19, CCL3, CCL3L1, CCL3L3, CCL4, CCL4L1, CCL4L2, CCL5, CCL7, CCL8, CCN1, CCN2, CCN4,
CCPG1, CCR1, CCR5, CCR8, CCRL2, CD109, CD14, CD163, CD164, CD180, CD2, CD209, CD22, CD247, CD248, CD27, CD300LB, CD300LG, CD36, CD3D, CD3E, CD3G, CD48, CD53, CD59,
CD63, CD7, CD72, CD79A, CD79B, CD84, CD8A, CD8B, CD8B2, CD9, CD93, CD96, CD99, CDA, CDH11, CDH5, CDKN2C, CDS2, CDX1, CDYL2, CEMIP, CENPW, CERCAM, CFH, CFHR1,
CFHR2, CFI, CGREF1, CHCHD6, CHI3L1, CHIT1, CHRDL1, CHST11, CHST15, CHST3, CHST7, CIAO2A, CILP, CILP2, CIRSR, CLDN11, CLEC11A, CLEC14A, CLEC4E, CLMP, CLNK, CMKLR1, CMKLR2, CMTM3, CNIH3,
COL10A1, COL11A1, COL14A1, COL15A1, COL1A1, COL1A2, COL24A1, COL3A1, COL4A1, COL5A1, COL5A2, COL6A3, COL8A1, COMP, COPZ2, CORO1A, COX6C, CPA4, CPD, CPE, CPM, CPNE5, CPNE7, CPQ, CPVL,
CPXM1, CPXM2, CPZ, CR2, CREB3L2, CRIM1, CRISPLD2, CRYBB1, CRYGN, CRYL1, CSMD2, CSRNP1, CST7, CSTB, CTHRC1, CTLA4, CTSB, CTSF, CTSG, CTSK, CTSL, CTSO, CTSS, CTSV, CTSZ,
CTTNBP2NL, CXCL12, CXCL13, CXCL14, CXCR3, CXCR4, CXCR6, CYFIP1, CYP27A1, CYP2U1, CYP7B1, CYTIP, DAB1, DAB2, DAD1, DAPL1, DBI, DCLK1, DCN, DDIT4, DDR2, DENND5B, DEPP1, DEPTOR, DERL1,
DERL3, DHRS9, DICER1, DIO2, DIPK1A, DIPK2A, DIRAS1, DISC1, DKK2, DLG2, DNAJC22, DOCK11, DOK5, DOP1B, DPEP1, DPT, DPYS, DRAM2, DSC2, DSE, DUSP1, DUSP2, DYRK2, DYSF, EAF1,
EAF2, ECEL1, ECM1, ECM2, EDN1, EDN2, EEPD1, EFEMP1, ELFN1, ELK3, ELOVL2, EMC7, EMILIN1, EMILIN2, EMP1, EMP3, EN1, ENDOD1, ENG, EOMES, EPHA3, EPHB2, EPYC, EVI2A, EXTL1,
F2R, F2RL2, F8, FABP3, FAM131B, FAM180A, FAM20C, FAM43B, FAM78B, FAP, FASLG, FAT4, FBLN2, FBN1, FBXL7, FBXO32, FCER2, FCGR2A, FCGR2B, FCGR2C, FCMR, FCRL3, FCRL5, FCRL6, FCRLA,
FDX1, FEM1B, FGF7, FGL1, FGL2, FHL2, FILIP1L, FKBP10, FKBP1A, FKBP1C, FKBP5, FKBP7, FLRT2, FMO1, FN1, FNDC1, FNDC4, FOLR2, FOLR3, FOS, FOXO1, FOXO3, FOXP3, FPR2, FPR3,
FRAT1, FRRS1, FRZB, FSTL1, FTL, FUCA1, FUCA2, FUNDC2, FUT4, FXYD5, FYB1, FZD1, FZD10, FZD7, GABARAPL2, GABRB2, GAL, GALNT16, GAS1, GAS7, GASK1A, GASK1B, GBA1, GBE1, GBP1,
GBP2, GBP3, GBP5, GDNF, GEM, GFI1, GFPT2, GFRA2, GGT5, GJA1, GJA4, GJA5, GJB2, GLA, GLI2, GLIPR1, GLMP, GLT8D2, GM2A, GNB4, GNS, GOLT1B, GPC4, GPC6, GPIHBP1,
GPNMB, GPR137B, GPR146, GPR150, GPR155, GPR171, GPR183, GPR34, GPRC5B, GPX1, GPX7, GPX8, GRAP2, GREB1, GREM1, GRIP2, GSDMA, GSDME, GSTO1, GZMA, GZMB, GZMH, GZMK, HABP2, HAMP,
HAND2, HAPLN3, HAVCR1, HAVCR2, HCST, HECW1, HEG1, HELB, HEPH, HERPUD1, HEXA, HEXB, HFE, HHIPL1, HIF1A, HLA-DMB, HLA-DOB, HM13, HOXA10, HOXA9, HOXB7, HOXB8, HOXC4, HOXC8, HOXC9,
HPGDS, HPS3, HS2ST1, HS3ST2, HS6ST1, HSPA13, HTR2A, HTR2B, HTR7, HTRA1, HTRA4, IFI27, IFI27L1, IFI27L2, IFITM1, IFITM2, IFITM3, IFNG, IFNGR1, IGDCC4, IGF1, IGF2, IGFBP3, IGFBP4, IGFBP5,
IGFBP7, IGFL2, IGFL3, IGFL4, IGFN1, IGLL1, IGLL5, IGSF6, IKZF1, IKZF3, IL10, IL10RA, IL11, IL17RD, IL18BP, IL24, IL2RB, IL7R, ILDR2, INPP4B, IPCEF1, IQGAP1, IQGAP2, IRAG1, ISLR,
ISLR2, ISM1, ITGA11, ITGA2, ITGAV, ITGB1, ITGB2, ITGB5, ITGBL1, ITK, ITM2B, ITM2C, ITPR2, ITPRIP, JADE1, JAKMIP1, JAM3, JCHAIN, JSRP1, KCNE4, KCNG2, KCNJ2, KCNJ5, KCNS2, KCP,
KCTD4, KCTD7, KIAA0930, KIF26B, KIF5C, KIF7, KIR2DL1, KIR2DL2, KIR2DL3, KIR2DL4, KIR2DL5A, KIR2DL5B, KIR2DP1, KIR2DS1, KIR2DS2, KIR2DS3, KIR2DS4, KIR2DS5, KIR3DL1, KIR3DL2, KIR3DL3, KIR3DP1, KIR3DS1, KLHL4, KLK5,
KLK6, KLK7, KLRB1, KLRC1, KLRC4, KLRD1, KLRG1, KYNU, LAMA1, LAMA2, LAMP1, LAMP2, LAMP5, LAPTM4A, LAX1, LDHA, LEF1, LEP, LEPROTL1, LGALS1, LGI2, LGMN, LHFPL2, LILRA1, LILRA2,
LILRA3, LILRA4, LILRA5, LILRA6, LILRB1, LILRB2, LILRB5, LIPA, LMNA, LOX, LOXL1, LPAR4, LPAR5, LRP12, LRRC15, LRRC4C, LSM11, LTBP2, LUM, LY86, LY9, LY96, LYPD1, LYZ, MAEL,
MAF, MAFB, MAGEH1, MAN1A1, MAP1LC3B, MAP1LC3B2, MARCKS, MATK, MATN2, MCTP1, MCUB, MEDAG, MEI1, MEIS3, MEIS3P1, MEIS3P2, MEOX1, MERTK, METRNL, MFAP2, MFAP5, MFSD1, MGAT1, MGP, MIMS1,
MITF, MMP11, MMP14, MMP16, MMP19, MMP2, MMP7, MMRN1, MMRN2, MNDA, MOXD1, MPEG1, MPP1, MPPED2, MPZL1, MRPL15, MRTFB, MS4A1, MS4A4A, MS4A4E, MS4A6A, MS4A6E, MSC, MTDH, MXRA8,
MYADM, MYCT1, MYH1, MYH13, MYH2, MYO16, MYO1E, MYO5A, MYO7A, MZB1, NALCN, NALF1, NAV1, NAV3, NCOA3, NCOA4, NDRG1, NDUFA1, NDUFB9, NENF, NETO1, NFAM1, NFE2L3, NGFR, NHSL2,
NKG7, NLGN4X, NLGN4Y, NLN, NNMT, NOTCH2, NOTCH3, NOX4, NPL, NPW, NRK, NTRK2, NUDT10, NUDT11, NUGGC, OAF, OGFRL1, OLFML1, OLFML2B, OMD, OR51E1, OSBPL8, OSMR, OSR1, OSR2,
OSTC, OSTM1, OTOA, P2RX5, P3H3, P4HA3, PAMR1, PANX1, PAPLN, PAQR8, PARVB, PCBP3, PCDHB11, PCDHB12, PCDHB3, PCDHB4, PCDHB7, PCDHGA10, PCDHGA11, PCDHGA6, PCDHGA7, PCOLCE, PCP4, PCSK5, PDCD1LG2,
PDE10A, PDE12, PDE1A, PDE3A, PDE3B, PDGFC, PDGFD, PDGFRA, PDGFRL, PDIA3, PDK1, PDLIM5, PDPN, PGA3, PGA4, PGA5, PGAM1, PGAM4, PGM2, PGRMC2, PHLDA1, PHYHIP, PIGK, PIK3IP1, PITX2,
PLA2G7, PLB1, PLBD2, PLCL2, PLD3, PLEK, PLEKHF1, PLEKHO1, PLPP1, PLPP4, PLPP6, PLTP, PLVAP, PLXDC2, PLXNA4, PLXNC1, PMFBP1, PNOC, PODN, PODNL1, PODXL, POSTN, PPIB, PPP1R3G, PPP2R2B,
PPT1, PPT2, PRCP, PRDM1, PRDX4, PREX1, PRF1, PRKACB, PRNP, PROCR, PRR9, PRRX1, PRRX2, PRSS1, PRSS2, PRSS23, PRSS3, PRSS3P2, PSAP, PSMA7, PSMB2, PTCHD4, PTGDR, PTGDS, PTGER2,
PTGFRN, PTGIS, PTGS1, PTGS2, PTPRG, PTPRH, PTPRJ, PTX3, PXDC1, PYHIN1, QPCT, RAB20, RAB33A, RAB3C, RAB3IL1, RAB5C, RAB8B, RAMAC, RAMACL, RAMP1, RAP2B, RARRES1, RASGEF1B, RASGRF2, RASGRP1,
RASGRP3, RASL11B, RCSD1, REEP5, RELN, RESF1, RET, RFLNA, RFX8, RGS1, RGS2, RGS20, RGS4, RHOH, RHOQ, RNASE6, RNASET2, RNF13, RNF130, RNF157, RNF181, ROBO1, ROR2, RPL18A, RPL22L1,
RPL23A, RPL27A, RPL39L, RPN1, RPS15A, RPS18, RPS21, RPS27L, RRAGC, RUNX2, S100A9, SAMD3, SAMD8, SARDH, SCARB1, SCG2, SCG5, SCML4, SCN3A, SDC2, SDC3, SDCBP, SDS, SEC23A, SEL1L,
SELE, SELENOT, SELL, SELP, SEMA3A, SEMA3G, SERINC1, SERPINE1, SERPINE2, SERPING1, SERPINH1, SESN1, SFRP2, SFRP4, SFT2D2, SGK1, SGPP1, SH3BP4, SH3PXD2B, SH3RF3, SHISAL1, SHOX2, SIGLEC15, SIRPB1, SIRPG,
SIT1, SKAP1, SLA, SLA2, SLAMF1, SLAMF6, SLAMF7, SLAMF8, SLC12A5, SLC12A8, SLC14A2, SLC16A1, SLC16A2, SLC16A6, SLC16A7, SLC17A5, SLC18B1, SLC1A3, SLC20A1, SLC24A2, SLC28A3, SLC2A14, SLC2A3, SLC2A5, SLC30A1,
SLC35D1, SLC35E4, SLC35F6, SLC35G2, SLC36A1, SLC37A2, SLC38A2, SLC39A11, SLC39A14, SLC41A2, SLC44A1, SLC45A1, SLC46A3, SLC4A7, SLC5A3, SLC66A3, SLC6A7, SLC8A1, SLC9A7, SLC9A9, SLC9B2, SLCO5A1, SLITRK4, SLN, SMAP2,
SMIM3, SMOC2, SNCB, SNX18, SNX8, SNX9, SOAT1, SOCS5, SOX17, SP140, SP140L, SPACA3, SPARC, SPATS1, SPCS2, SPON1, SPON2, SPP1, SPRY3, SPSB1, SPTBN4, SPTLC2, SRD5A3, SRGAP2, SRGN,
SRPX, SRRM3, SRSF12, SSC5D, SSPN, SSR1, SSR4, SSTR1, SSTR2, ST18, ST6GAL1, STAT4, STEAP1, STEAP1B, STEAP2, STMN2, STMN3, STOM, STT3A, STXBP5, SUGCT, SULF1, SULF2, SULT1C2, SVEP1,
SYN1, SYNDIG1, SYNE3, SYNGR1, SYNGR3, SYPL1, SYT11, SYT12, TACR1, TAFA3, TAFA5, TAGAP, TAP1, TAP2, TBC1D1, TBX15, TBX21, TBXAS1, TCF23, TCIM, TCL1A, TCN2, TDRD3, TDRD6, TEK,
TENM3, TET1, TEX2, TGFBR1, TGFBR2, THBS2, THEMIS, THOC3, THY1, TIAM1, TIE1, TIGIT, TIMD4, TIMP1, TIMP2, TLDC2, TLL1, TM2D2, TM4SF1, TM4SF19, TM6SF2, TM9SF2, TMCC3, TMED10, TMED7,
TMED7-TICAM2, TMEM109, TMEM117, TMEM119, TMEM130, TMEM132A, TMEM132D, TMEM132E, TMEM140, TMEM14B, TMEM14C, TMEM14DP, TMEM14EP, TMEM158, TMEM176A, TMEM176B, TMEM178B, TMEM200A, TMEM255A, TMEM33, TMEM37, TMEM38B, TMEM70, TMEM71, TMIGD3,
TMLHE, TMX1, TNFRSF10A, TNFRSF10B, TNFRSF10C, TNFRSF10D, TNFRSF11B, TNFRSF13C, TNFRSF1A, TNFRSF1B, TNFRSF8, TNFSF11, TNFSF18, TNFSF8, TP53INP1, TPP1, TRAF3IP3, TRAF5, TRAM2, TREM2, TRIL, TRIM63, TRPA1, TRPS1, TSC22D3,
TSHZ2, TSKU, TSPAN5, TSPAN7, TSPAN9, TTYH2, TTYH3, TUBB2B, TWIST1, TXN, TYRO3, TYROBP, UBASH3A, UBC, UBE2QL1, UCHL1, UCHL3, UCK2, UNC5A, VASN, VAT1, VAX2, VCAM1, VCAN, VCPIP1,
VIM, VMP1, VNN1, VOPP1, VPREB3, VWF, WASF1, WBP1L, WDR7, WEE1, WIPF1, WT1, XCL1, XCL2, XCR1, XPNPEP2, YPEL4, ZCCHC12, ZCCHC18, ZFHX4, ZFP36, ZFP36L1, ZFP36L2, ZFPM2, ZFYVE28,
ZMAT3, ZNF107, ZNF208, ZNF267, ZNF385A, ZNF423, ZNF729, ZNF831, ZNF91, ZNF99, ZZZ3
